Organism: Mus musculus
Source: miEAA, GO Annotations indirect mature

microRNAs (23):
mmu-let-7b-5p, mmu-let-7i-5p, mmu-miR-106a-5p, mmu-miR-106b-5p, mmu-miR-124-3p, mmu-miR-125a-5p, mmu-miR-125b-5p, mmu-miR-130b-3p, mmu-miR-142a-3p, mmu-miR-146a-5p, mmu-miR-155-5p, mmu-miR-17-5p, mmu-miR-181a-5p, mmu-miR-181b-5p, mmu-miR-20a-5p, mmu-miR-223-3p, mmu-miR-27a-3p, mmu-miR-29b-2-5p, mmu-miR-30a-5p, mmu-miR-376b-3p, mmu-miR-410-5p, mmu-miR-93-5p, mmu-miR-98-5p

microRNA set: T-helper 17 cell lineage commitment (GO:0072540)
